CRB2 (Homo sapiens): relations recorded in MSigDB transcription factor motif sets

CRB2 has its expression controlled by MAZ; RFX1; ZIC1; ZIC2; ZIC3.